Gene set: mechanosensory sensory organ
Species: Drosophila melanogaster
Database: FlyEnrichr library Anatomy GeneRIF
Set type: genes linked to the term through PubMed papers that mention both

Genes (10):
- Delta (delta)
- Cirl (Calcium-independent receptor for alpha-latrotoxin)
- Girdin (girdin)
- chm (chameau)
- Brd (Bearded)
- nompC (no mechanoreceptor potential C)
- egg (eggless)
- N (Notch)
- neur (neuralized)
- atk (artichoke)
